cellular response to amino acid stimulus
Candida dubliniensis CD36, Gene Ontology annotations

Any process that results in a change in state or activity of a cell (in terms of movement, secretion, enzyme production, gene expression, etc.) as a result of an amino acid stimulus. An amino acid is a carboxylic acids containing one or more amino groups.

Identifier: GO:0071230
Synonyms: cellular response to amino acid
Parent terms: is a response to amino acid; is a cellular response to acid chemical
Aspect: biological process
Evidence codes: IEA electronic annotation

Genes annotated directly (1):
- CD36_15810 (uncharacterized protein): acts upstream of or within, IEA
